Organism: Homo sapiens
Source: DisGeNET, curated associations
Class: Sign or Symptom

Associated genes (84):
- ADM (adrenomedullin): score 0.30; CTD; 1 papers
- AGER (advanced glycosylation end-product specific receptor): score 0.30; CTD; 1 papers
- AGT (angiotensinogen): score 0.30; CTD; 1 papers
- AIF1 (allograft inflammatory factor 1): score 0.30; CTD; 1 papers
- ALOX12 (arachidonate 12-lipoxygenase, 12S type): score 0.30; CTD; 1 papers
- ALOX5 (arachidonate 5-lipoxygenase): score 0.30; CTD; 1 papers
- AVP (arginine vasopressin): score 0.30; CTD; 1 papers
- BDKRB1 (bradykinin receptor B1): score 0.30; CTD; 3 papers
- BDKRB2 (bradykinin receptor B2): score 0.30; CTD; 3 papers
- CACNA2D1 (calcium voltage-gated channel auxiliary subunit alpha2delta 1): score 0.30; CTD; 3 papers
- CALCA (calcitonin related polypeptide alpha): score 0.30; CTD; 4 papers
- CAMK2A (calcium/calmodulin dependent protein kinase II alpha): score 0.30; CTD; 1 papers
- CCKBR (cholecystokinin B receptor): score 0.30; CTD; 1 papers
- CNR1 (cannabinoid receptor 1): score 0.30; CTD; 1 papers
- CNR2 (cannabinoid receptor 2): score 0.30; CTD; 2 papers
- COMT (catechol-O-methyltransferase): score 0.30; CTD; 1 papers
- CRHR1 (corticotropin releasing hormone receptor 1): score 0.30; CTD; 1 papers
- CSK (C-terminal Src kinase): score 0.30; CTD; 1 papers
- DRD3 (dopamine receptor D3): score 0.30; CTD; 1 papers
- EDN1 (endothelin 1): score 0.30; CTD; 1 papers
- FOS (Fos proto-oncogene, AP-1 transcription factor subunit): score 0.30; CTD; 1 papers
- GDNF (glial cell derived neurotrophic factor): score 0.30; CTD; 1 papers
- GFAP (glial fibrillary acidic protein): score 0.30; CTD; 1 papers
- GRIN1 (glutamate ionotropic receptor NMDA type subunit 1): score 0.30; CTD; 1 papers
- GRIN2B (glutamate ionotropic receptor NMDA type subunit 2B): score 0.30; CTD; 1 papers
- HMGB1 (high mobility group box 1): score 0.30; CTD; 1 papers
- HOXD1 (homeobox D1): score 0.30; CTD; 1 papers
- HTR2A (5-hydroxytryptamine receptor 2A): score 0.30; CTD; 2 papers
- IGF1 (insulin like growth factor 1): score 0.30; CTD; 1 papers
- IL1A (interleukin 1 alpha): score 0.30; CTD; 1 papers
- IL1B (interleukin 1 beta): score 0.30; CTD; 6 papers
- IL1RN (interleukin 1 receptor antagonist): score 0.30; CTD; 4 papers
- IL6 (interleukin 6): score 0.30; CTD; 3 papers
- CXCL8 (C-X-C motif chemokine ligand 8): score 0.30; CTD; 2 papers
- IL10 (interleukin 10): score 0.30; CTD; 2 papers
- INSR (insulin receptor): score 0.30; CTD; 1 papers
- ITGA2 (integrin subunit alpha 2): score 0.30; CTD; 1 papers
- KNG1 (kininogen 1): score 0.30; CTD; 17 papers
- MC1R (melanocortin 1 receptor): score 0.30; CTD; 1 papers
- MMP3 (matrix metallopeptidase 3): score 0.30; CTD; 1 papers
- MPZ (myelin protein zero): score 0.30; CTD; 1 papers
- NGF (nerve growth factor): score 0.30; CTD; 1 papers
- NOS1 (nitric oxide synthase 1): score 0.30; CTD; 1 papers
- NOS2 (nitric oxide synthase 2): score 0.30; CTD; 2 papers
- NTF3 (neurotrophin 3): score 0.30; CTD; 1 papers
- TNFRSF11B (TNF receptor superfamily member 11b): score 0.30; CTD; 1 papers
- OPRM1 (opioid receptor mu 1): score 0.30; CTD; 1 papers
- P2RX3 (purinergic receptor P2X 3): score 0.30; CTD; 1 papers
- PDYN (prodynorphin): score 0.30; CTD; 1 papers
- PNOC (prepronociceptin): score 0.30; CTD; 2 papers
- PRKCE (protein kinase C epsilon): score 0.30; CTD; 3 papers
- PRKCG (protein kinase C gamma): score 0.30; CTD; 2 papers
- PRKCZ (protein kinase C zeta): score 0.30; CTD; 1 papers
- MAPK1 (mitogen-activated protein kinase 1): score 0.30; CTD; 2 papers
- MAPK3 (mitogen-activated protein kinase 3): score 0.30; CTD; 2 papers
- MAPK7 (mitogen-activated protein kinase 7): score 0.30; CTD; 1 papers
- MAPK8 (mitogen-activated protein kinase 8): score 0.30; CTD; 1 papers
- MAPK9 (mitogen-activated protein kinase 9): score 0.30; CTD; 1 papers
- PTGER1 (prostaglandin E receptor 1): score 0.30; CTD; 1 papers
- PTGS1 (prostaglandin-endoperoxide synthase 1): score 0.30; CTD; 1 papers
- PTGS2 (prostaglandin-endoperoxide synthase 2): score 0.30; CTD; 2 papers
- PTHLH (parathyroid hormone like hormone): score 0.30; CTD; 1 papers
- RAF1 (Raf-1 proto-oncogene, serine/threonine kinase): score 0.30; CTD; 1 papers
- SCN10A (sodium voltage-gated channel alpha subunit 10): score 0.30; CTD; 1 papers
- CCL2 (C-C motif chemokine ligand 2): score 0.30; CTD; 1 papers
- SPARC (secreted protein acidic and cysteine rich): score 0.30; CTD; 1 papers
- SYN2 (synapsin II): score 0.30; CTD; 1 papers
- TAC1 (tachykinin precursor 1): score 0.30; CTD; 9 papers
- TACR1 (tachykinin receptor 1): score 0.30; CTD; 2 papers
- THBD (thrombomodulin): score 0.30; CTD; 1 papers
- TNF (tumor necrosis factor): score 0.30; CTD; 11 papers
- VIP (vasoactive intestinal peptide): score 0.30; CTD; 1 papers
- TRPV1 (transient receptor potential cation channel subfamily V member 1): score 0.30; CTD; 4 papers
- CACNA1H (calcium voltage-gated channel subunit alpha1 H): score 0.30; CTD; 2 papers
- TRPA1 (transient receptor potential cation channel subfamily A member 1): score 0.30; CTD; 3 papers
- CARTPT (CART prepropeptide): score 0.30; CTD; 1 papers
- MFN2 (mitofusin 2): score 0.30; CTD; 1 papers
- PROKR1 (prokineticin receptor 1): score 0.30; CTD; 1 papers
- SCN11A (sodium voltage-gated channel alpha subunit 11): score 0.30; CTD; 1 papers
- P2RX2 (purinergic receptor P2X 2): score 0.30; CTD; 1 papers
- GAL (galanin and GMAP prepropeptide): score 0.30; CTD; 1 papers
- SLC12A5 (solute carrier family 12 member 5): score 0.30; CTD; 1 papers
- TRPV4 (transient receptor potential cation channel subfamily V member 4): score 0.30; CTD; 1 papers
- PROK2 (prokineticin 2): score 0.30; CTD; 1 papers

Disease: Hyperalgesia, Primary
UMLS: C0751211
